transition metal ion transmembrane transporter activity (GO:0046915)
Drosophila melanogaster, FlyEnrichr library GO Molecular Function 2018

Set type: genes annotated to a Gene Ontology molecular function

Genes (21):
- Zip48C (Zinc/iron regulated transporter-related protein 48C)
- Zip42C
- Mvl (Malvolio)
- Ctr1A (Copper transporter 1A)
- Zip89B (Zinc/iron regulated transporter-related protein 89B)
- ATP7 (ATP7)
- Zip99C (Zinc/iron regulated transporter-related protein 99C)
- ZnT41F (Zinc transporter 41F)
- ZnT35C (Zinc transporter 35C)
- Zip88E (Zinc/iron regulated transporter-related protein 88E)
- ZnT77C (Zinc transporter 77C)
- foi (fear-of-intimacy)
- ZnT33D (Zinc transporter 33D)
- mfrn (mitoferrin)
- Ctr1B (Copper transporter 1B)
- Zip71B (Zinc/iron regulated transporter-related protein 71B)
- ZnT63C (Zinc transporter 63C)
- Catsup (Catecholamines up)
- Trpm (Transient receptor potential cation channel, subfamily M)
- ZnT86D (Zinc transporter 86D)
- Ctr1C (Copper transporter 1C)
